# Hh mutants are degraded by ERAD

Organism: Homo sapiens
Source: Harmonizome dataset Reactome Pathways 2024
Set type: pathway
Association: protein-pathway associations from curated pathways
Measurement: association by literature curation

Genes (43):
ADRM1, DERL2, ERLEC1, OS9, PSMA1, PSMA2, PSMA3, PSMA4, PSMA5, PSMA6, PSMA7, PSMB1, PSMB2, PSMB3, PSMB4, PSMB5, PSMB6, PSMB7, PSMC1, PSMC2, PSMC3, PSMC4, PSMC5, PSMC6, PSMD1,
PSMD11, PSMD12, PSMD13, PSMD14, PSMD2, PSMD3, PSMD6, PSMD7, PSMD8, RPS27A, SEL1L, SEM1, SHH, SYVN1, UBA52, UBB, UBC, VCP

Link: https://reactome.org/PathwayBrowser/#/R-HSA-5362768
